# oxidoreductase activity, acting on the CH-NH group of donors, oxygen as acceptor

Organism: Canis lupus familiaris
Source: Gene Ontology annotations
Aspect: molecular function
Evidence codes: IEA electronic annotation

Catalysis of an oxidation-reduction (redox) reaction in which a CH-NH group acts as a hydrogen or electron donor and reduces oxygen.

Genes annotated directly (1):
- PIPOX (pipecolic acid and sarcosine oxidase): enables, IEA

Further genes annotated to more specific terms (2):
- SMOX (spermine oxidase)
- PAOX (polyamine oxidase)

Identifier: GO:0016647
Parent terms: is a oxidoreductase activity, acting on the CH-NH group of donors
Child terms with annotated genes: sarcosine oxidase activity (1); polyamine oxidase activity (2); L-pipecolate oxidase activity (1)
